# Macrophage:Brain

Organism: Homo sapiens
Source: Enrichr library CellMarker Augmented 2021
Set type: marker genes of a cell type
Resource: http://biocc.hrbmu.edu.cn/CellMarker/

Genes (54):
- AIF1 (allograft inflammatory factor 1)
- ARG2 (arginase 2)
- BHLHE40 (basic helix-loop-helix family member e40)
- CD68 (CD68 molecule)
- CD74 (CD74 molecule)
- CD93 (CD93 molecule)
- CIB1 (calcium and integrin binding 1)
- CIITA (class II major histocompatibility complex transactivator)
- CREM (cAMP responsive element modulator)
- CYBB (cytochrome b-245 beta chain)
- CYRIA (CYFIP related Rac1 interactor A)
- CYTH1 (cytohesin 1)
- DOK3 (docking protein 3)
- DSE (dermatan sulfate epimerase)
- EMB (embigin)
- FGR (FGR proto-oncogene, Src family tyrosine kinase)
- FOSL2 (FOS like 2, AP-1 transcription factor subunit)
- FPR3 (formyl peptide receptor 3)
- FXYD5 (FXYD domain containing ion transport regulator 5)
- GPR132 (G protein-coupled receptor 132)
- GPR65 (G protein-coupled receptor 65)
- HLA-DMB (major histocompatibility complex, class II, DM beta)
- HLA-DQA1 (major histocompatibility complex, class II, DQ alpha 1)
- HLA-DRB5 (major histocompatibility complex, class II, DR beta 5)
- IFITM2 (interferon induced transmembrane protein 2)
- IL10 (interleukin 10)
- IL1RN (interleukin 1 receptor antagonist)
- IQGAP1 (IQ motif containing GTPase activating protein 1)
- ITGA4 (integrin subunit alpha 4)
- KYNU (kynureninase)
- LYZ (lysozyme)
- METRNL (meteorin like, glial cell differentiation regulator)
- MS4A6A (membrane spanning 4-domains A6A)
- MS4A7 (membrane spanning 4-domains A7)
- MXD1 (MAX dimerization protein 1)
- NFIL3 (nuclear factor, interleukin 3 regulated)
- PDE4B (phosphodiesterase 4B)
- PIM1 (Pim-1 proto-oncogene, serine/threonine kinase)
- PLAC8 (placenta associated 8)
- PLBD1 (phospholipase B domain containing 1)
- PLTP (phospholipid transfer protein)
- PTPN7 (protein tyrosine phosphatase non-receptor type 7)
- S100A11 (S100 calcium binding protein A11)
- SAMHD1 (SAM and HD domain containing deoxynucleoside triphosphate triphosphohydrolase 1)
- SH3BGRL (SH3 domain binding glutamate rich protein like)
- SLC66A3 (solute carrier family 66 member 3)
- SPINT2 (serine peptidase inhibitor, Kunitz type 2)
- SYNGR2 (synaptogyrin 2)
- TGFBI (transforming growth factor beta induced)
- THBD (thrombomodulin)
- TMEM123 (transmembrane protein 123)
- TNFSF13 (TNF superfamily member 13)
- TREM1 (triggering receptor expressed on myeloid cells 1)
- VOPP1 (VOPP1 WW domain binding protein)
